LINC01503 (long independently transcribed non-coding RNA 1503)
Homo sapiens, LncTarD

Positively regulated targets (6):
- FOXK1 (forkhead box K1): Colorectal cancer, ceRNA(miR-4492), cell proliferation(+);cell invasion(+); PMID 30542444
- Cyclin D1: Malignant glioma, transcriptional regulation, cell growth(-);colony formation(-);cell invasion(-);cell migration(-);apoptosis process(+);WNT/beta-catenin signaling pathway(+); PMID 30840283
- FOSL1 (FOS like 1, AP-1 transcription factor subunit): Nasopharynx carcinoma, cell proliferation(+);cell migration(+);cell invasion(+); PMID 32661324
- MYC (MYC proto-oncogene, bHLH transcription factor): Malignant glioma, transcriptional regulation, cell growth(-);colony formation(-);cell invasion(-);cell migration(-);apoptosis process(+);WNT/beta-catenin signaling pathway(+); PMID 30840283
- CTNNB1 (catenin beta 1): Malignant glioma, transcriptional regulation, cell growth(-);colony formation(-);cell invasion(-);cell migration(-);apoptosis process(+);WNT/beta-catenin signaling pathway(+); PMID 30840283
- TOP-FLASH: Malignant glioma, transcriptional regulation, cell growth(-);colony formation(-);cell invasion(-);cell migration(-);apoptosis process(+);WNT/beta-catenin signaling pathway(+); PMID 30840283

Targets, other relation (6):
- DUSP6 (dual specificity phosphatase 6): Esophagus squamous cell carcinoma, interact with protein, cell migration(+);cell invasion(+);ERK signaling pathway(+); PMID 29454790
- MAPK1 (mitogen-activated protein kinase 1): Esophagus squamous cell carcinoma, cell migration(+);cell invasion(+);ERK signaling pathway(+); PMID 29454790
- MAPK3 (mitogen-activated protein kinase 3): Esophagus squamous cell carcinoma, cell migration(+);cell invasion(+);ERK signaling pathway(+); PMID 29454790
- PA2G4 (proliferation-associated 2G4): Esophagus squamous cell carcinoma, interact with protein, cell migration(+);cell invasion(+);ERK signaling pathway(+); PMID 29454790
- PI3K: Esophagus squamous cell carcinoma, cell migration(+);cell invasion(+);ERK signaling pathway(+); PMID 29454790
- SFPQ (splicing factor proline and glutamine rich): Nasopharynx carcinoma, cell proliferation(+);cell migration(+);cell invasion(+); PMID 32661324
